Organism: Homo sapiens
Source: Enrichr library Pfam InterPro Domains
Set type: genes whose proteins contain a domain or belong to a family
Resource: ftp://ftp.ebi.ac.uk/pub/databases/interpro/

Genes (20):
- ALKBH2 (alkB homolog 2, alpha-ketoglutarate dependent dioxygenase)
- ALKBH5 (alkB homolog 5, RNA demethylase)
- ALKBH6 (alkB homolog 6, nucleotide demethylase)
- ALKBH8 (alkB homolog 8, tRNA methyltransferase)
- EGLN1 (egl-9 family hypoxia inducible factor 1)
- EGLN2 (egl-9 family hypoxia inducible factor 2)
- EGLN3 (egl-9 family hypoxia inducible factor 3)
- IPR005123
- OGFOD1 (2-oxoglutarate and iron dependent oxygenase domain containing 1)
- OGFOD2 (2-oxoglutarate and iron dependent oxygenase domain containing 2)
- P3H1 (prolyl 3-hydroxylase 1)
- P3H2 (prolyl 3-hydroxylase 2)
- P3H3 (prolyl 3-hydroxylase 3)
- P4HA1 (prolyl 4-hydroxylase subunit alpha 1)
- P4HA2 (prolyl 4-hydroxylase subunit alpha 2)
- P4HA3 (prolyl 4-hydroxylase subunit alpha 3)
- P4HTM (prolyl 4-hydroxylase, transmembrane)
- PLOD1 (procollagen-lysine,2-oxoglutarate 5-dioxygenase 1)
- PLOD2 (procollagen-lysine,2-oxoglutarate 5-dioxygenase 2)
- PLOD3 (procollagen-lysine,2-oxoglutarate 5-dioxygenase 3)

Gene set: 2OG-FeII Oase
